Organism: Homo sapiens
Source: Enrichr library Virus-Host PPI P-HIPSTer 2020
Set type: human proteins that interact, or are predicted to interact, with a virus or viral protein
Resource: http://phipster.org/

Genes (16):
APP, ATM, BAG3, BRCA1, EP300, GRB2, SFN, SRC, STAT1, STAT3, YWHAB, YWHAE, YWHAG, YWHAH, YWHAQ, YWHAZ

Gene list: Vaccinia virus Toll/IL1-receptor (gene: A46R)
